dehydroascorbic acid transport
Gallus gallus, Gene Ontology annotations

The directed movement of dehydroascorbate into, out of or within a cell, or between cells, by means of some agent such as a transporter or pore. Dehydroascorbate, 5-(1,2-dihydroxyethyl)furan-2,3,4(5H)-trione, is an oxidized form of vitamin C.

Identifier: GO:0070837
Synonyms: dehydroascorbate transport
Parent terms: is a vitamin transport
Aspect: biological process
Evidence codes: IBA biological aspect of ancestor; IEA electronic annotation

Genes annotated directly (5):
- SLC2A2 (solute carrier family 2 member 2): involved in, IBA; IEA
- SLC2A8 (solute carrier family 2 member 8): involved in, IEA
- SLC23A1 (solute carrier family 23 member 1): involved in, IEA
- A0A8V0ZCX9: involved in, IEA
- SLC2A14 (solute carrier family 2 member 14): involved in, IBA; IEA

Genes annotated directly: involved in, IBA (11):
A0A8V0X5D3, LOC101751878, LOC769554, SLC2A1, SLC2A11, SLC2A11L1, SLC2A11L4, SLC2A11L5, SLC2A5, SLC2A9, SLC2A9L
